# glutamate-5-semialdehyde dehydrogenase (NADP+) activity

Organism: Sus scrofa
Source: Gene Ontology annotations
Aspect: molecular function
Evidence codes: IBA biological aspect of ancestor; IEA electronic annotation

Catalysis of the reaction: L-glutamate 5-semialdehyde + NADP+ + phosphate = L-glutamyl 5-phosphate + H+ + NADPH.

Genes annotated directly (1):
- ALDH18A1 (aldehyde dehydrogenase 18 family member A1): enables, IEA; IBA

Identifier: GO:0004350
Synonyms: glutamate-phosphate reductase activity; glutamylphosphate reductase activity
Parent terms: is a oxidoreductase activity, acting on the aldehyde or oxo group of donors, NAD or NADP as acceptor
